glycolytic process
Schizosaccharomyces pombe, Gene Ontology annotations

The chemical reactions and pathways resulting in the breakdown of a carbohydrate into pyruvate, with the concomitant production of a small amount of ATP and the reduction of NAD(P) to NAD(P)H. Glycolysis begins with the metabolism of a carbohydrate to generate products that can enter the pathway and ends with the production of pyruvate. Pyruvate may be converted to acetyl-coenzyme A, ethanol, lactate, or other small molecules.

Identifier: GO:0006096
Parent terms: is a pyruvate metabolic process; is a generation of precursor metabolites and energy; is a carbohydrate catabolic process; is a pyridine nucleotide catabolic process; is a ADP catabolic process; is a ATP metabolic process; is a nicotinamide nucleotide metabolic process; part of aerobic respiration
Child terms with annotated genes: glycolytic process through fructose-6-phosphate (13)
Aspect: biological process
Evidence codes: IBA biological aspect of ancestor; IDA direct assay; IEA electronic annotation

Genes annotated directly (4):
- tdh1 (glyceraldehyde-3-phosphate dehydrogenase Tdh1): involved in, IBA; IEA
- pfk1 (6-phosphofructokinase): involved in, IDA PMID:11015725; IEA
- gpm1 (phosphoglycerate mutase Gpm1): involved in, IEA
- gpd3 (glyceraldehyde 3-phosphate dehydrogenase Gpd3): involved in, IBA; IEA

Genes annotated directly: involved in, IEA; IBA (9):
eno101, eno102, fba1, hxk1, hxk2, pgi1, pgk1, pyk1, tpi1

Complexes and other annotated entities (1):
- 6-phosphofructokinase complex: involved in, IDA PMID:11015725
